regulation of microtubule nucleation
Homo sapiens, miEAA, miRPathDB GO Biological process mature

microRNAs (7):
- hsa-miR-1296-5p
- hsa-miR-181c-5p
- hsa-miR-212-3p
- hsa-miR-34a-5p
- hsa-miR-331-3p
- hsa-miR-425-3p
- hsa-miR-361-5p
